Set: keap1
Species: Homo sapiens
Database: Harmonizome dataset GeneRIF Biological Term Annotations
Description: kelch-like ECH-associated protein 1. This gene encodes a protein containing KELCH-1 like domains, as well as a BTB/POZ domain. Kelch-like ECH-associated protein 1 interacts with NF-E2-related factor 2 in a redox-sensitive manner and the dissociation of the proteins in the cytoplasm is followed by transportation of NF-E2-related factor 2 to the nucleus. This interaction results in the expression of the catalytic subunit of gamma-glutamylcysteine synthetase. Two alternatively spliced transcript variants encoding the same isoform have been found for this gene. [provided by RefSeq, Jul 2008] (NCBI Entrez Gene Database, 9817)
Set type: biological term
Association: gene-biological term associations from literature-supported statements describing functions of genes
Measurement: association by literature curation

Genes (30):
BPTF RELA MIR141 BACH1 PRDX4 PGAM5 KLHDC1 AMER1 CUL3 MIR200A GADD45GIP1 CUL1 NQO1 PTEN KMT2D RB1 RBX1 NFE2L2 TP53 KEAP1 USP15 SQSTM1 PTMA PPARG PIK3CA
KPNA6 SIAH2 HMOX1 HIF1A SP1
